Gene list: Hepatoid Adenocarcinoma
Species: Homo sapiens
Database: Harmonizome dataset DisGeNET Gene-Disease Associations
Link: https://www.disgenet.org/browser/0/1/0/C1266090
Set type: disease
Association: gene-disease associations curated from genetic association studies
Measurement: genetic association by data aggregation from genome-wide association and other genetic association studies

Genes (7):
ARG1, LIAT1, ALB, SALL4, ERBB2, AFP, KRT20
